Organism: Mus musculus
Source: Enrichr library MGI Mammalian Phenotype 2017
Set type: genes associated with a phenotype

Genes (51):
- Apoe (apolipoprotein E)
- Atp8b1 (ATPase, class I, type 8B, member 1)
- Bdnf (brain derived neurotrophic factor)
- Bmp7 (bone morphogenetic protein 7)
- Cdh23 (cadherin related 23 (otocadherin))
- Col11a1 (collagen, type XI, alpha 1)
- Dchs1 (dachsous cadherin related 1)
- Ednrb (endothelin receptor type B)
- Eya1 (EYA transcriptional coactivator and phosphatase 1)
- Fat4 (FAT atypical cadherin 4)
- Fgf10 (fibroblast growth factor 10)
- Fgf3 (fibroblast growth factor 3)
- Fgf9 (fibroblast growth factor 9)
- Fgfr2 (fibroblast growth factor receptor 2)
- Fgfr3 (fibroblast growth factor receptor 3)
- Foxi1 (forkhead box I1)
- Fuz (fuzzy planar cell polarity protein)
- Gabra5 (gamma-aminobutyric acid type A receptor subunit alpha 5)
- Gabrb2 (gamma-aminobutyric acid type A receptor subunit beta 2)
- Gabrb3 (GABRB3, gamma-aminobutyric acid type A receptor subunit beta 3)
- Hoxa1 (homeobox A1)
- Igf1 (insulin-like growth factor 1)
- Igf1r (insulin-like growth factor I receptor)
- KCNE1B
- Kcnj10 (potassium inwardly-rectifying channel, subfamily J, member 10)
- Kcnq1 (potassium voltage-gated channel, subfamily Q, member 1)
- Kit (Kit proto-oncogene receptor tyrosine kinase)
- Lmx1a (LIM homeobox transcription factor 1 alpha)
- Man2b1 (mannosidase 2, alpha B1)
- Mitf (melanogenesis associated transcription factor)
- Psap (prosaposin)
- Naglu (alpha-N-acetylglucosaminidase (Sanfilippo disease IIIB))
- Nog (noggin)
- Otog (otogelin)
- Pax2 (paired box 2)
- Phex (phosphate regulating endopeptidase homolog, X-linked)
- Pou3f4 (POU domain, class 3, transcription factor 4)
- Pou4f3 (POU domain, class 4, transcription factor 3)
- Ror1 (receptor tyrosine kinase-like orphan receptor 1)
- Scrib (scribbled planar cell polarity)
- Sec24b (SEC24 homolog B, COPII coat complex component)
- Six1 (sine oculis-related homeobox 1)
- Slc12a2 (solute carrier family 12, member 2)
- Slc26a4 (solute carrier family 26, member 4)
- Sobp (sine oculis binding protein)
- Tgfb2 (transforming growth factor, beta 2)
- Thrb (thyroid hormone receptor beta)
- Tmprss3 (transmembrane protease, serine 3)
- Tpo (thyroid peroxidase)
- Vangl2 (VANGL planar cell polarity 2)
- Zeb1 (zinc finger E-box binding homeobox 1)

Set: MP:0000031 abnormal cochlea morphology
